# protein farnesyltransferase complex

Organism: Homo sapiens
Source: Gene Ontology annotations
Aspect: cellular component
Evidence codes: IBA biological aspect of ancestor; IDA direct assay; IEA electronic annotation

A protein complex that possesses protein farnesyltransferase activity.

Genes annotated directly (2):
- FNTA (farnesyltransferase, CAAX box, subunit alpha): part of, IDA PMID:16893176; IBA
- FNTB (farnesyltransferase, CAAX box, subunit beta): part of, IDA PMID:16893176; IEA; IBA

Identifier: GO:0005965
Parent terms: is a transferase complex; part of cytoplasm
